Organism: Homo sapiens
Source: miEAA, GO Annotations indirect mature

microRNAs (33):
- hsa-miR-4281
- hsa-miR-3922-3p
- hsa-miR-6504-3p
- hsa-miR-217-5p
- hsa-miR-514b-5p
- hsa-miR-524-5p
- hsa-miR-4418
- hsa-miR-509-5p
- hsa-miR-509-3-5p
- hsa-miR-6511b-5p
- hsa-miR-92a-3p
- hsa-miR-20a-5p
- hsa-miR-133a-3p
- hsa-miR-3190-5p
- hsa-miR-513c-5p
- hsa-miR-3934-5p
- hsa-miR-6807-5p
- hsa-miR-6807-3p
- hsa-miR-124-3p
- hsa-miR-330-3p
- hsa-miR-4529-5p
- hsa-miR-6835-3p
- hsa-miR-409-5p
- hsa-miR-7153-3p
- hsa-miR-92b-3p
- hsa-miR-5587-5p
- hsa-miR-6811-5p
- hsa-miR-657
- hsa-miR-3187-3p
- hsa-miR-3665
- hsa-miR-520d-5p
- hsa-miR-3176
- hsa-miR-335-5p

microRNA set: alveolar lamellar body (GO:0097208)
